# TFDP3 (transcription factor Dp family member 3)

Organism: Homo sapiens
Source: ChEA3 tissue library, upper GI
Content: genes co-expressed with the factor in samples of this tissue

Co-expressed genes (300):
RP11-787D11.1, RP4-614C10.4, USP9YP5, MTND6P33, RP11-261B23.1, RP11-283C24.2, OR4D11, MEMO1P4, RBMY1KP, HSFY6P, RP11-487I5.4, MTND5P33, KRT18P38, PRNT, AF238378.7, RP11-813N20.2, RP11-431K24.2, GPHB5, OFD1P5Y, RP11-14I2.2, SOFU1, RP11-736N17.11, C1DP4, CTD-2293H3.3, RP11-357J22.1,
NEFLP1, KHDC1P1, UNCX, SLC25A47, TRIM51G, RP11-467I20.5, RPS26P55, POU1F1, RP1-106C24.1, SLC9B1P4, RP11-536P16.2, OR10Q2P, RP4-717I23.2, SUMO2P2, AC018717.2, RP11-876N24.1, LL0XNC01-221F2.2, RP4-575N6.2, RP11-57A19.4, OR2AT2P, RP11-284L19.1, RPL31P50, OR2AE1, RP11-414H17.2, RP11-511I11.2,
OR4C16, PRPS1L1, RP11-294C11.9, HAUS4P1, RP11-159H20.3, TRGJP, RP11-863N1.4, DNAJB8, HNRNPA1P30, RPL17P40, MBL2, DPPA2P2, SEPTIN10P1, HIGD1C, RP11-90K18.1, AC024162.2, RP11-781M16.1, CTD-2033D24.2, CTC-575C13.4, ACTL7B, AJ239318.1, RP11-589M2.1, FMO8P, CRYBA1, UBBP2,
RP11-108M11.3, CTD-2535P7.1, RP4-562J12.1, DSPP, RPL23P4, EIF2AP4, CTD-2542C24.9, RP6-29D12.3, RP1-261G23.4, GGTLC1, AC017035.2, KATNBL1P1, RP11-200A13.1, OR4Q3, AKR1C7P, IGSF23, ZSWIM5P3, WBP2P1, RP11-617O8.1, RPL23AP84, SLC66A2P1, SDR42E1P5, CTAGE1, ATP5F1AP1, BPIFA4P,
NUP58P1, RP3-340H11.2, GTF2IP6, OR10J8P, AC010184.1, TBC1D21, CTD-2128F4.1, TRAJ30, AC016700.4, H3P26, RPS15AP27, AC064853.3, CHCHD4P2, RP11-149F8.4, PRAMEF5, RP13-977E11.1, RP11-114H7.2, RP11-129B9.2, OR4F17, OR10J6P, CALM2P3, PRR13P4, LDHBP3, MEP1AP4, CYP4A43P,
CTD-3236F5.1, EPYC, RP4-654H19.2, SPATA31D1, WDR95P, RP3-474G15.1, CTD-2535P7.2, RP11-58A17.3, OBP2A, DRD5P1, CCDC116, RP11-492L8.1, PSMD7P1, OR52B6, CFL1P2, RP11-864J10.2, SAMD11P1, RP13-685P2.8, RP4-607J2.1, ADCY10, RP11-78F17.3, TUBB3P2, VSTM1, RP4-744I24.4, CTD-2571E19.3,
RP11-349A22.2, RP11-746P2.6, LACTBL1, CFHR5, HMGB2P1, RPS15AP32, NANOGP8, RP5-908D6.1, RP11-170L9.1, RP11-46P12.1, MBD3L3, AP000936.5, RP11-485B17.5, MBD3L4, RP1-90J20.14, AF038458.4, OR4K1, BHLHE23, AL356806.3, HSPA8P20, CCND3P1, HMGN1P30, RP1-144F13.4, RP11-14K2.1, SLC10A2,
VN1R9P, PFN1P12, SPMIP9, HNRNPFP1, IFNA2, GAPDHP41, OR10J9P, TUBBP11, RP11-378I6.3, MTND1P6, C2orf69P2, AC013467.1, RP3-422G23.3, RP11-415I12.1, BARHL2, RHOQP2, TSPY1, TRIAP1P1, RP1-102E24.9, RP5-1099C19.2, MTND3P9, PIEZO1P2, RP11-157L3.3, DNAJC19P8, LHX1,
KRT18P47, RP5-879K22.1, RP3-431C21.1, TRBV6-6, RP11-365F18.1, MARK2P5, RP11-3B7.7, RP11-787P24.2, DDX6P2, RP11-401G5.1, LYZL6, MGAT2P2, AC073465.2, ZYXP1, CTD-2555K7.3, RP5-981L23.2, MRPL32P1, RPL12P43, AC016831.3, RP11-145A3.4, HMGA1P2, BEND3P2, RP11-383B24.3, RP11-775B15.3, AC006153.3,
EEF1A1P39, OR5AN2P, ADAM20P3, RP11-168A11.4, RP11-321E2.2, OR5G1P, OOSP2, RP5-930J4.5, KIR2DP1, KRTAP4-4, OR7E33P, OR10G9, AC231657.1, ADAM30, MTCO1P21, PHB2P1, AMYP1, HCFC2P1, NANOGNBP1, SAR1AP4, AC002069.6, RP11-293F5.8, OR2V1, AC092578.1, RP5-947P14.2,
AC108039.3, RP11-248E9.7, RP11-622O11.5, OR5V1, MTND2P15, TSPY8, NIFKP8, VDAC1P11, VN1R110P, AC018512.1, SLITRK2, RP11-404E12.1, RP11-761B3.1, RP11-69M1.1, ADAM6, RP11-803B1.2, RP11-75L1.6, ZNF285BP, RP11-731C17.1, RP11-68I18.2, AC019178.3, RP11-241I20.5, IGBP1P3, KRT18P68, C1DP3,
SIGLEC27P, AC096664.2, AGGF1P4, RPSAP3, HSBP1P2, OR7E160P, RP11-28O3.1, LCN9, MTCO2P5, RP11-21I4.2, AC006077.4, TCP11X3P, RP11-109P14.8, AC097533.1, TRAV6, CT476828.20, HMGN2P39, RPSAP50, AC017104.4, IMPDH1P11, RP5-831C21.1, TRBV23OR9-2, RP11-292K15.1, AL050303.11, RP11-481A20.8
